Fibroblasts, Brain
Homo sapiens, singleCellBase

Papers: Deconstructing Stepwise Fate Conversion of Human Fibroblasts to Neurons by MicroRNAs
Tissue: Brain

Markers, PMID 32961143 (5):
COL1A1, FSP1, FBLN1, MFAP5, S100A4
